Ductal cells, Submandibular glands
Mus musculus, singleCellBase

Subtypes: C5 subtype
Papers: Genetic and scRNA-seq Analysis Reveals Distinct Cell Populations that Contribute to Salivary Gland Development and Maintenance
Tissue: Submandibular glands

Markers, PMID 30232460 (2):
Krt7, Krt8

Markers, PMID 30232460 (3):
- Krt8 (keratin 8)
- Krt7 (keratin 7)
- Krt18 (keratin 18)
